Organism: Homo sapiens
Source: Probes & Drugs

Targets (4):
- MC1R (melanocortin 1 receptor): cellular pActivity 5.92
- MC3R (melanocortin 3 receptor): cellular pActivity 5.85
- MC4R (melanocortin 4 receptor): cellular pActivity 7.85
- MC5R (melanocortin 5 receptor): cellular pActivity 6.0

Compound: PD083446
